CCR10 chemokine receptor binding
Mus musculus, Gene Ontology annotations

Binding to a CCR10 chemokine receptor.

Identifier: GO:0031735
Parent terms: is a CCR chemokine receptor binding
Aspect: molecular function
Evidence codes: ISO sequence orthology; ISS sequence or structural similarity

Genes annotated directly (3):
- Ccl19 (C-C motif chemokine ligand 19): enables, ISO
- Ccl25 (C-C motif chemokine ligand 25): enables, ISO
- Cxcl13 (C-X-C motif chemokine ligand 13): enables, ISS; ISO
